# Orc1 removal from chromatin

Organism: Homo sapiens
Source: Harmonizome dataset Reactome Pathways 2024
Set type: pathway
Association: protein-pathway associations from curated pathways
Measurement: association by literature curation

Genes (58):
- PSMA4 (proteasome 20S subunit alpha 4)
- PSMD2 (proteasome 26S subunit ubiquitin receptor, non-ATPase 2)
- PSMA6 (proteasome 20S subunit alpha 6)
- PSMB6 (proteasome 20S subunit beta 6)
- UBB (ubiquitin B)
- MCM2 (minichromosome maintenance complex component 2)
- SKP1 (S-phase kinase associated protein 1)
- PSMC5 (proteasome 26S subunit, ATPase 5)
- PSMB7 (proteasome 20S subunit beta 7)
- PSMD7 (proteasome 26S subunit, non-ATPase 7)
- PSMB1 (proteasome 20S subunit beta 1)
- MCM7 (minichromosome maintenance complex component 7)
- PSMA1 (proteasome 20S subunit alpha 1)
- MCM6 (minichromosome maintenance complex component 6)
- UBC (ubiquitin C)
- CDT1 (chromatin licensing and DNA replication factor 1)
- ORC5 (origin recognition complex subunit 5)
- ORC1 (origin recognition complex subunit 1)
- PSMC3 (proteasome 26S subunit, ATPase 3)
- MCM8 (minichromosome maintenance 8 homologous recombination repair factor)
- PSMA7 (proteasome 20S subunit alpha 7)
- CCNA1 (cyclin A1)
- PSMB3 (proteasome 20S subunit beta 3)
- PSMC2 (proteasome 26S subunit, ATPase 2)
- ORC4 (origin recognition complex subunit 4)
- ORC3 (origin recognition complex subunit 3)
- PSMD12 (proteasome 26S subunit, non-ATPase 12)
- PSMB4 (proteasome 20S subunit beta 4)
- MCM3 (minichromosome maintenance complex component 3)
- CDC6 (cell division cycle 6)
- PSMC1 (proteasome 26S subunit, ATPase 1)
- PSMA2 (proteasome 20S subunit alpha 2)
- ORC6 (origin recognition complex subunit 6)
- MCM4 (minichromosome maintenance complex component 4)
- CDK2 (cyclin dependent kinase 2)
- SKP2 (S-phase kinase associated protein 2)
- CUL1 (cullin 1)
- RPS27A (ribosomal protein S27a)
- ADRM1 (ADRM1 26S proteasome ubiquitin receptor)
- PSMC4 (proteasome 26S subunit, ATPase 4)
- SEM1 (SEM1 26S proteasome subunit)
- PSMD8 (proteasome 26S subunit, non-ATPase 8)
- PSMD14 (proteasome 26S subunit, non-ATPase 14)
- CCNA2 (cyclin A2)
- PSMA3 (proteasome 20S subunit alpha 3)
- PSMD6 (proteasome 26S subunit, non-ATPase 6)
- PSMB5 (proteasome 20S subunit beta 5)
- UBA52 (ubiquitin A-52 residue ribosomal protein fusion product 1)
- RBX1 (ring-box 1)
- PSMA5 (proteasome 20S subunit alpha 5)
- PSMD3 (proteasome 26S subunit, non-ATPase 3)
- PSMD11 (proteasome 26S subunit, non-ATPase 11)
- PSMD13 (proteasome 26S subunit, non-ATPase 13)
- PSMD1 (proteasome 26S subunit, non-ATPase 1)
- MCM5 (minichromosome maintenance complex component 5)
- PSMB2 (proteasome 20S subunit beta 2)
- ORC2 (origin recognition complex subunit 2)
- PSMC6 (proteasome 26S subunit, ATPase 6)

Link: https://reactome.org/PathwayBrowser/#/R-HSA-68949
